spondyloepiphyseal dysplasia with congenital joint dislocations
Rattus norvegicus, Alliance of Genome Resources disease annotations

A spondyloepiphyseal dysplasia that is characterized by short stature of prenatal onset, joint dislocations (knees, hips, radial heads), club feet, and limitation of range of motion that can involve all large joints.

Identifier: DOID:0050813
Synonyms: CDMD; chondrodysplasia with multiple dislocations; CHST3-RELATED DISORDER; CHST3-related skeletal dysplasia; HSD; humero-spinal dysostosis
Parent terms: is a physical disorder; is a spondyloepiphyseal dysplasia
Evidence codes: IEA electronic annotation

Associated genes (1):
- Chst3 (carbohydrate sulfotransferase 3): implicated via orthology, IEA based on CHST3 (Hsa)
